GO term: fructose export from vacuole to cytoplasm
Species: Arabidopsis thaliana
Database: Gene Ontology annotations
Description: The directed movement of fructose from vacuole to cytoplasm.
Identifier: GO:1902334
Synonyms: fructose transport from vacuole to cytoplasm
Parent terms: is a fructose transmembrane transport; is a vacuolar transmembrane transport
Aspect: biological process
Evidence codes: IMP mutant phenotype

Genes annotated directly (2):
- SWEET16 (Nodulin MtN3 family protein): involved in, IMP PMID:24381066
- SWEET17 (Nodulin MtN3 family protein): acts upstream of or within, IMP PMID:23583552 | involved in, IMP PMID:23583552; IMP PMID:24381066
